Organism: Homo sapiens
Source: Enrichr library ARCHS4 TFs Coexp
Set type: genes whose expression correlates most with the named gene across public RNA-seq samples
Resource: http://amp.pharm.mssm.edu/archs4

Genes (299):
NDUFB6 FAM106A SDAD1 FAM197Y2 MRPL50 SERTAD4 NEK2 LSM3 RAN HAUS1 LRRTM4 EMC4 ZNF473 BUB1 MAD2L1 SCLT1 SKA2 ZNF286B PRKY AC074121.4 TTF1 TSPYL1 TMTC3 EMC2 CTD-2554C21.2
PDCL3 RPS6P7 MZT1 SUMO1 MYO1H TMEM208 MFAP2 SHISAL2B SARNP PFDN4 TADA1 EIF4E SRSF10 PPIAP3 NGLY1 C1GALT1C1 SDHD LIN7C BCORP1 SNRPE ARHGAP19-SLIT1 LA16C-306E5.1 XRRA1 MRPL42 DNAJC27
VBP1 LYRM2 MRPL47 C9orf85 LSM12 SBNO1 TRA2A LSM5 UBE2N MRPL58 NDUFV2 HPF1 MRPL45 CDK7 EXOSC3 SNAPIN UBE2V2 HSPE1-MOB4 TYW5 RP11-65E22.2 SNRPA1 ZNF816 BNIP3P10 CDC73 TBPL1
AL513523.1 ZNF716 COPS4 IARS2P1 RP11-217O12.1 RPF2 POLR3G ZHX1 MICU1 NPM1P10 RPP30 ACTR6 CTD-2207L17.1 BAG4 MRPL44 BRCA2 G2E3 AMD1P4 ZCCHC10 RP11-637O19.3 TIGAR CBY1 CRIPT GPATCH3 NUDT15
GEMIN2 MPHOSPH10 SS18L2 SRP19 RO60 SLC30A7 SUV39H2 MRPL13 CTC-421K24.1 SAR1A PARPBP NDUFA9P1 PAK1IP1 CRYZ CCT8 PSME1 TEFM ETF1P1 RP11-646I6.3 RP3-405J10.2 DNAJA1 RP5-1163L11.2 MRPS10 DEDD FIG4
PWP1 HMGA1P2 MRPS23 CNPY4 PTBP2 AC012354.8 PABPC1P2 ZNF280B DAAM1 ZNF451 RPL19P14 NEK3 GTF2F2 CCNB1 H2AZ1 DPH6 FAM151B RP11-240B13.2 ERI3 ZNF267 SNRPG OR6M1 RBM7 EIF1AD TEX10
CMC1 ACTG1P18 CIAO2A NGDN C11orf58 C1orf56 C5orf15 TIPE3 ZNF665 PCNP XX-CR54.1 EIF2S1 CACYBP RP11-526D8.11 ERVMER34-1 CIAPIN1 DDIT3 KIF24 ADSL TRAJ23 SNRPB2 GTF2A2 SMIM11B ASCC1 SKIL
ZNF460 BRIX1 YEATS4 RPL39L TMEM209 MED6 PKMP3 LPAR1 ZNF37BP SLIRP TBL1XR1 MAPK1IP1L DLGAP5 BUB3 MORF4L1 TIPIN ABRACL SUPT20HL2 DYNLL1P7 COQ5 EEF1E1 RP11-139K1.2 LDB2 NOP58 SNAPC1
RIOK2 ZNF235 RAB33B PCDHB13 CTC-359D24.3 TRIAP1 ANP32E TSN DNTTIP2 PCDHB16 OR7E59P RP11-20I20.1 AP5S1 TTC8 ZNF227 NOP10 ZNF420 PDS5B C1orf52 PSMA4 COX17 AASDH CHAF1B PSMA3 EMC9
CDC25C TBP C1orf174 ENY2 MPHOSPH6 ACOT13 TDRD3 CNOT9 NUDCD1 TIMM17A SRP9 HNRNPA3P11 UBE2G1 KIAA0586 SLC35A1 MUSK MRPS31 CUL4A DEPDC1B TOMM5 MOB4 GPN1 TRIM59 EIF1B XRCC4
UBE2B PRKRA MTPAP ASLP1 SINHCAF RP11-304C12.4 NUFIP1 CCT6P2 MRPL39 NANOG PSMD12 OGFOD1 CENPK RP11-478C6.5 TAF7 CACUL1 DCAF13 SMIM30 AL513523.2 CTD-2140B24.4 RS1 ANKRD31 NIFK TAF9 CD96
AEBP2 PCDHGA8 EXOSC8 TAF1B ATP6V1D CIAPIN1P BCL10 PSMG2 MRPL46 CXADR NDUFAF4 SUMO2 GDAP1 SSBP1 MRPS18C TMEM170A TXNDC9 LAMC3 MRPS17 NKAPL COIL OPN1SW PSMB5 MTND5P2

Gene set: THAP1 human tf ARCHS4 coexpression
